HOXB6 (homeobox B6)
Homo sapiens, RegNetwork

Targets (8):
- KRT15 (keratin 15)
- PLSCR1 (phospholipid scramblase 1)
- HOXB7 (homeobox B7)
- EP300 (EP300 lysine acetyltransferase)
- PKNOX1 (PBX/knotted 1 homeobox 1)
- SAT1 (spermidine/spermine N1-acetyltransferase 1)
- CSNK2B (casein kinase 2 beta)
- CREBBP (CREB binding lysine acetyltransferase)
